Relations of Homo sapiens LAMTOR3 in MSigDB transcription factor motif sets, through Pathway Commons

LAMTOR3 has its expression controlled by ESRRA; GFI1; HSF1; HSF2; NR3C1; NRF1; ZEB1; ZHX2.